# L-valine transmembrane transport

Organism: Pseudomonas aeruginosa PAO1
Source: Gene Ontology annotations
Aspect: biological process
Evidence codes: IBA biological aspect of ancestor; IEA electronic annotation

The directed movement of L-valine across a membrane.

Genes annotated directly (3):
- braD (branched-chain amino acid ABC transporter permease BraD): involved in, IBA
- PA2039 (hypothetical protein): involved in, IBA
- PA4912 (branched-chain amino acid ABC transporter): involved in, IBA

Genes annotated directly: involved in, IEA (4):
- braB (branched-chain amino acid transporter)
- braF (ABC transporter ATP-binding protein)
- braZ (branched-chain amino acid transport system 3 carrier protein)
- PA4910 (ABC transporter ATP-binding protein)

Further genes annotated to more specific terms (1):
braC

Identifier: GO:1903785
Parent terms: is a valine transport; is a L-alpha-amino acid transmembrane transport
Child terms with annotated genes: L-valine import across plasma membrane (3)
